negative regulation of extracellular matrix assembly
Mus musculus, Gene Ontology annotations

Any process that stops, prevents or reduces the frequency, rate or extent of extracellular matrix assembly.

Identifier: GO:1901202
Synonyms: down regulation of extracellular matrix assembly; down-regulation of extracellular matrix assembly; downregulation of extracellular matrix assembly
Parent terms: is a regulation of extracellular matrix assembly; is a negative regulation of extracellular matrix organization
Regulates: negatively regulates extracellular matrix assembly
Aspect: biological process
Evidence codes: IMP mutant phenotype; ISO sequence orthology

Genes annotated directly (3):
- Pparg (peroxisome proliferator activated receptor gamma): involved in, ISO
- Antxr1 (anthrax toxin receptor 1): acts upstream of or within, IMP PMID:25572963
- Tgfbr3 (transforming growth factor, beta receptor III): involved in, ISO
